# Congenital Muscular Dystrophy with Central Nervous System Involvement

Organism: Homo sapiens
Source: Rat Genome Database disease ontology annotations
Evidence codes: IAGP association of genotype and phenotype

Genes annotated directly (1):
- FKTN (fukutin): IAGP from ClinVar; IAGP from ClinVar PMID:14627679; IAGP from ClinVar PMID:17044012; 3 more

Identifier: DOID:9006181
Synonyms: Muscular dystrophy, congenital progressive, with mental retardation
Parent terms: is a Walker-Warburg syndrome
